Organism: Homo sapiens
Source: Probes & Drugs

Targets (4):
- ADORA1 (adenosine A1 receptor): biochemical pActivity 6.37
- ADORA2A (adenosine A2a receptor): biochemical pActivity 8.11
- ADORA2B (adenosine A2b receptor): biochemical pActivity 8.11
- ADORA3 (adenosine A3 receptor): cellular pActivity 5.6

Compound: KF-17837
